GO term: tRNA processing
Species: Xenopus tropicalis
Database: Gene Ontology annotations
Description: The process in which a pre-tRNA molecule is converted to a mature tRNA, ready for addition of an aminoacyl group.
Identifier: GO:0008033
Synonyms: tRNA maturation
Parent terms: is a RNA processing; is a tRNA metabolic process
Child terms with annotated genes: tRNA splicing, via endonucleolytic cleavage and ligation (10); tRNA modification (74); tRNA 3'-end processing (2); mitochondrial tRNA processing (8); tRNA 5'-end processing (11)
Aspect: biological process
Evidence codes: IBA biological aspect of ancestor; IEA electronic annotation; ISS sequence or structural similarity

Genes annotated directly (1):
- adat1 (adenosine deaminase, tRNA-specific 1): acts upstream of or within, ISS

Genes annotated directly: acts upstream of or within, IEA (18):
ctu1, dus1l, dus2, dus3l, dus4l, elac2, mto1, pop4, prorp, rpp14, rpp30, trit1, trmt10c, trmt11, trmt13, trmu, tyw1, zbtb8os

Genes annotated directly: acts upstream of or within, IEA | involved in, IBA (5):
trmt1l, pop7, pop5, thg1l, trmt1

Genes annotated directly: involved in, IBA (6):
- nfatc1 (nuclear factor of activated T cells 1)
- pop1 (POP1 homolog, ribonuclease P/MRP subunit)
- rpp21 (ribonuclease P/MRP 21kDa subunit)
- ssb (Sjogren syndrome antigen B)
- trdmt1 (tRNA aspartic acid methyltransferase 1)
- tsen2 (tRNA splicing endonuclease subunit 2)

Further genes annotated to more specific terms (77):
wdr6, elp1, adat2, qtrt2, trmt9b, rpp38, trmt61b, mtfmt, tyw5, onecut2, alkbh1, ftsj1, trnt1, thumpd3, alkbh8, dtwd2, qtman, gtpbp3, pusl1, trmt44, trmt10a, thumpd2, pus1, thumpd1, rpp40,
rtcb, urm1, tprkb, elp2, mettl6, nat10, qng1, pus3, tsen34, elp3, clp1, lage3, LOC100490752, sepsecs, mettl1, trpt1, elp5, rtraf, mettl1-B, rpp25l, trmt10b, trmt6, qtrt1, tsen15, trub1,
tyw2, trmt5, elp6, kti12, tsen54, cdk5rap1, wdr4, mocs3, lcmt2, ddx1, trmt9bl, cdkal1, osgepl1, thada, nsun2, LOC100492758, rpp25, dtwd1, mpst, tarbp1, ctu2, osgep, dalrd3, tp53rk, elp4,
trmt61a, ptcd1
